Organism: Homo sapiens
Source: Harmonizome dataset CCLE Cell Line Gene CNV Profiles
Set type: cell line
Association: gene-cell line associations by copy number variation of gene across cell lines
Measurement: copy number variation by microarray

High copy number (530):
LOC392196 ZNF705D USP17L7 USP17L2 FAM66D FAM86B1 FAM90A2P DEFB130A LOC100133267 GABRB1 LRRC72 NRG1 RYK TNXB NKX3-1 NEFL NKX2-6 NEFM ENTPD4 R3HCC1 TNFRSF10A-DT STC1 DDX60 BIN3-IT1 C8orf58
EGR3 SORBS3 PDLIM2 BIN3 CCAR2 TNFRSF10A TNFRSF10B GYPE RHOBTB2 PEBP4 SFTPC REEP4 LGI3 BMP1 ADAMDEC1 ADAM7 LOC100507156 LOXL2 CHMP7 ADRA1A BNIP3L PNMA2 PPP2R2A DPYSL2 KCTD9
DOCK5 CDCA2 GNRH1 TNFRSF10D LOC254896 LOC286059 TNFRSF10C MIR320A POLR3D PHYHIP PIWIL2 EBF2 YTHDC1 SLC39A14 FZD3 ESCO2 FBXO16 MIR4288 PBK HR NUDT18 INTS9 EXTL3 LOC286114 DOK2
GFRA2 HMBOX1 XPO7 MIR4287 FHIP2B NUGGC SCARA5 TEX15 PNOC ZNF395 ELP3 MIR548I3 PURG CHRNA2 SCARA3 NPM2 FGF17 DUSP4 MIR3148 SARAF STMN4 TRIM35 ATP6V1B2 CCDC25 LZTS1
DCTN6 MIR3622A MIR3622B INTS10 LPL LZTS1-AS1 SMIM18 GTF2E2 PPP2CB UBXN8 MBOAT4 LEPROTL1 GSR DMTN PTK2B NAT2 NAT1 LOC100128993 PPP3CC KIF13B LINC02209 CLU CEBPD WRN CLXN
MIR596 ATP6V1H TCEA1 RBPMS-AS1 RGS20 KBTBD11 MTFR1 ARMC1 CLN8 LOC401463 BHLHE22 LINC00251 LINC01289 MOS SLC18A1 UBE2V2 CRH LINC00967 MCM4 DNAJC15 MRPL15 CHCHD7 ASAH1 LOC100287015 SH2D4A
PTTG3P SNORD87 SNHG6 MCMDC2 TCF24 COPS5 PPP1R42 PDE7A LYPLA1 MIR124-2HG MIR124-2 RPS20 SNORD54 SOX17 CYP7B1 RRS1 RBPMS RRS1-DT ADHFE1 LINC01299 PREX2 LINC00293 PCMTD1 PPDPFL LOC100287846
PRKDC CSGALNACT1 USP17L3 NPBWR1 TMEM68 LINC00968 PENK BPNT2 DEFA10P DEFA4 PCM1 DEFA6 OPRK1 ANGPT2 RP1 TRIM55 DNAJC5B CA8 RAB2A LINC00589 ALKAL1 C8orf44 VCPIP1 VXN SGK3
LOC286189 C8orf44-SGK3 MYBL1 NKAIN3 GGH TTPA SBF1P1 LOC100505718 UBXN2B MIR548H4 MIR124-1HG MIR124-1 CYP7A1 MIR597 LOC100507651 LINC00588 LOC286177 LYN MIR598 CSPP1 LOC100130298 MCPH1 SDR16C5 SLC35G5 BLK
GATA4 FGL1 DLGAP2 XKR5 SDCBP LOC157273 MIR4659B MIR4659A MIR1322 DEFB1 GS1-24F4.2 MIR4660 MTMR9 ERI1 DEFB134 SNAI2 NEIL2 PRAG1 CTSB PSD3 C8orf34 PPP1R3B CLDN23 XKR4 TGS1
ADAM28 DEFB135 FDFT1 DEFA5 CHD7 PLAG1 DEFB136 YTHDF3 FAM110B TNKS MIR4435-2HG FGF20 TDH ARFGEF1 DUSP26 PRDM14 PRSS55 SLC7A2 USP17L8 NSMAF SPAG11A PINX1 LOC286083 FAM90A10 FAM90A7
AGPAT5 SLCO5A1 LINC00208 RNF122 MFHAS1 NRG1-IT3 VPS37A C8orf74 EPHX2 MTMR7 ERICH1 MTUS1 RP1L1 FAM167A-AS1 FAM167A PDGFRL TOX EYA1 DEFB4A SOX7 THAP1 CNOT7 ZDHHC2 MIR4470 SULF1
RB1CC1 XKR9 LOC286190 TRAM1 LACTB2 CHRNA6 NCOA2 SFRP1 POFUT3 MAK16 TTI2 MIR4469 RNF170 DEFB4B SLC15A5 ASPH ARHGEF10 LOC340357 HOOK3 MIR3926-2 MIR3926-1 LONRF1 MSRA GOLGA7 GINS4
LOC729732 DLC1 GPAT4 TUSC3 MSC SPIDR TRPA1 ST18 C8orf48 NKX6-3 MIR486-1 OR4F21 LINC02906 TMEM67 TBC1D3C FSBP RAD54B MSR1 FOXD4L5 LOC100288748 CIBAR1 SCLT1 RBM12B RBM12B-AS1 LOC100132891
GEM CDH17 FNTA HGSNAT POMK LOC392232 PDP1 MIR378D2 MIR383 TRIQK POTEA SNTG1 MARCHF5 PLEKHF2 FAM66E CIBAR1-DT CHRNB3 INTS8 IL7 ZC2HC1A PKIA LOC100500773 GDF6 CPNE3 PSKH2
CLVS1 TDRP PEX2 SMIM19 UBE2W LY96 ELOC TMEM70 HEY1 ZFHX4-AS1 TSPYL5 ZFHX4 FLJ46284 TERF1 SBSPON FBXO25 NDUFAF6 TP53INP1 MIR3150A MIR3150B FOXD4L3 RBIS CCNE2 PI15 LINC01298
CRISPLD1 ESRP1 JPH1 E2F5 RPL7 RDH10 GDAP1 SNX16 STAU2-AS1 VDAC3 SLC10A5 ZFAND1 IMPA1 CHMP4C CA13 CA3 CA2 MIR548AO FLJ39080 MIR5681B MIR5681A MIR2052 ZNF596 MIR875 MIR599
SGCZ PLAT STMN2 CTHRC1 FZD6 CNGB3 COX6C RGS22 RMDN1 WWP1 SLC25A32 DPY19L4 DKK4 FABP5 LOC100130301 STAU2 OR52E8 CA1 ATP6V0D2 MTDH ZNG1E MIR3151 BAALC-AS1 BAALC-AS2 PMP2
SLC20A2 AP3M2 MRPS28 DCAF13 CFAP418 RPL30 SNORA72 MIR548AA1 MIR548D1 RIDA ATP6V1C1 MMP16 FABP12 FABP4 FABP9 RNF19A DCAF4L2 KCNS2 POLB SLC7A13 OTUD6B MIR4661 SLEAR LAPTM4B FBXO43
POLR2K ERICH5 BAALC PABPC1 PAG1 RUNX1T1 MIR5708 TPD52 PTDSS1 ANK1 HNF4G POP1 RIPK2 ANKRD46 YWHAZ OR52E4 SHLD2P3 CNBD1 PIP4P2 SPAG1 SLC26A7 CPQ IKBKB C8orf88 ZBTB10
KLF10 MIR5680 RRM2B MIR548A3 AZIN1 MIR4471 OSR2 CALB1 LINC00534 ZNF704 MATN2 ZNF705B ZNF706 SNX31 NACA4P NECAB1 KAT6A TMEM64 OSGIN2 SDC2 UBR5 NIPAL2 MTERF3 DECR1 VPS13B
ODF1 KCNU1 STK3 TRMT9B NBN

Low copy number (41):
- IL1RAPL2 (interleukin 1 receptor accessory protein like 2)
- VANGL1 (VANGL planar cell polarity protein 1)
- CASQ2 (calsequestrin 2)
- QRICH2 (glutamine rich 2)
- NUTM2G (NUT family member 2G)
- CPXCR1 (CPX chromosome region candidate 1)
- MIR548AN (microRNA 548an)
- DZIP1L (DAZ interacting zinc finger protein 1 like)
- CIB2 (calcium and integrin binding family member 2)
- CDKN2B (cyclin dependent kinase inhibitor 2B)
- CDKN2B-AS1 (CDKN2B and CDKN2A antisense cis and trans regulatory RNA 1)
- MECOM (MDS1 and EVI1 complex locus)
- LMTK2 (lemur tail kinase 2)
- CRHR1 (corticotropin releasing hormone receptor 1)
- ZNF185 (zinc finger protein 185 with LIM domain)
- GRIA3 (glutamate ionotropic receptor AMPA type subunit 3)
- FMN2 (formin 2)
- KSR1 (kinase suppressor of ras 1)
- CTNND2 (catenin delta 2)
- OCA2 (OCA2 melanosomal transmembrane protein)
- GNB1L (G protein subunit beta 1 like)
- RTL10 (retrotransposon Gag like 10)
- MIR5009 (microRNA 5009)
- H2BW1 (H2B.W histone 1)
- DCDC2 (doublecortin domain containing 2)
- CDCA7L (cell division cycle associated 7 like)
- ZEB2-AS1 (ZEB2 antisense RNA 1)
- BEND3P3 (BEN domain containing 3 pseudogene 3)
- ZEB2 (zinc finger E-box binding homeobox 2)
- TEX41 (testis expressed 41)
- CLEC18C (C-type lectin domain family 18 member C)
- EIF5AL1 (eukaryotic translation initiation factor 5A like 1)
- ETV6 (ETS variant transcription factor 6)
- HSPB7 (heat shock protein family B (small) member 7)
- CASC15 (cancer susceptibility 15)
- LOC100272216
- GTF2H2C (GTF2H2 family member C)
- GTF2H2C_2 (GTF2H2 family member C, copy 2)
- NEDD4L (NEDD4 like E3 ubiquitin protein ligase)
- CLCNKA (chloride voltage-gated channel Ka)
- GUSBP3 (GUSB pseudogene 3)

Set: MOLM13
Human acute myeloid leukemia cell line; established from the peripheral blood of a 20-year-old man with acute myeloid leukemia AML FAB M5a at relapse in 1995 after initial myelodysplastic syndromes. (BRENDA Tissue and Enzyme Source Ontology, BTO_0004175)
